renal hypoplasia
Xenopus laevis, Alliance of Genome Resources disease annotations

A kidney disease that is characterized by abnormally small kidneys with normal morphology and reduced number of nephrons.

Identifier: DOID:0080204
Parent terms: is a kidney disease; is a Renal and Mullerian Duct Hypoplasia
Evidence codes: IEA electronic annotation

Associated genes (2):
- ret.S (ret proto-oncogene S homeolog): implicated via orthology, IEA based on RET (Hsa)
- ret.L (ret proto-oncogene L homeolog): implicated via orthology, IEA based on RET (Hsa)
